# relaxation of skeletal muscle

Organism: Rattus norvegicus
Source: Gene Ontology annotations
Aspect: biological process
Evidence codes: IEA electronic annotation; IEP expression pattern; ISO sequence orthology

A process in which the extent of skeletal muscle tissue contraction is reduced. Muscle relaxation involves the removal of calcium from the cytoplasm to the sarcoplasmic reticulum lumen through the action of Ca2+ ATPases.

Genes annotated directly (5):
- AABR07005775.1: involved in, IEA
- Atp2a1 (ATPase sarcoplasmic/endoplasmic reticulum Ca2+ transporting 1): involved in, ISO
- Atp2a2 (ATPase sarcoplasmic/endoplasmic reticulum Ca2+ transporting 2): involved in, IEP PMID:21993782
- Kcnj2 (potassium inwardly-rectifying channel, subfamily J, member 2): involved in, IEA; ISO
- Tnni2 (troponin I2, fast skeletal type): involved in, IEP PMID:21993782

Identifier: GO:0090076
Parent terms: is a relaxation of muscle
